# Hyperinsulinism due to HNF4A deficiency ORPHA:263455

Organism: Homo sapiens
Source: Enrichr library Orphanet Augmented 2021
Set type: genes associated with a disease
Resource: http://www.orphadata.org/

Genes (101):
SERPINA7, GC, HMGCS2, HNF4G, ARSL, ZG16, ALDOB, CCL15, SLC39A5, MOGAT3, GPX2, SGK2, FGG, UGT1A1, ABCG8, HGD, G6PC1, NR1H4, CLRN3, UGT1A9, SERPINA6, GBA3, FABP1, PCK1, TMEM82,
NR0B2, CYP3A4, PRODH2, USH1C, APOA4, PAH, C3orf85, DDC, EXOC3L4, OTC, UGT2A3, F11, ADH6, HNF1A, HABP2, GCNT3, HNF4A, IYD, CLDN2, TM4SF4, GUCA2B, SLC17A4, IHH, HSD17B2, TTR,
DNAJC22, C8A, KRT20, RNF186, ABCG5, KNG1, CDHR2, FOXA2, TRIM15, NPC1L1, F2, SLC3A1, APOH, SLC26A3, MUC13, SPINK1, CDHR5, HNF1B, LGALS4, GJB1, ADGRG7, CYP2B6, ANKS4B, SERPINA4, CYP2C9,
APOC3, UGT2B15, PRAP1, SLC2A2, AMBP, FGB, FGA, TM4SF5, FOXA3, SULT2A1, ANXA13, UGT2B7, ISX, SMLR1, SLC17A1, MIA2, APOB, CREB3L3, CDH17, A1CF, NR1I2, EPS8L3, VIL1, MOGAT2, CYP3A5,
PLA2G12B
